MGAT4B (Homo sapiens): relations recorded in curated interaction databases

MGAT4B interacts with APPBP2 (IntAct/BioGRID) [PMID 32296183]; C3orf52 (BioGRID) [PMID 33961781]; CEACAM8 (BioGRID) [PMID 33961781]; DKKL1 (IntAct/BioGRID) [PMID 28514442, 33961781]; GALNT10 (BioGRID) [PMID 33961781]; HBB (IntAct/BioGRID) [PMID 26186194, 28514442, 33961781]; HLA-DQA1 (BioGRID) [PMID 33961781]; HNF4A (BIND) [PMID 14988562]; HSPA2 (BioGRID) [PMID 33961781]; IGF2R (BioGRID) [PMID 33961781]; KIR2DS3 (BioGRID) [PMID 33961781]; LRSAM1 (IntAct/HPRD) [PMID 16169070]; OPRL1 (BioGRID) [PMID 33961781]; OPTN (IntAct) [PMID 32814053]; PLAUR (IntAct/BioGRID) [PMID 26186194, 28514442, 33961781]; RIGI (BioGRID) [PMID 32513696]; SCGB2A2 (BioGRID) [PMID 33961781]; SEC62 (BioGRID) [PMID 33961781]; SFXN2 (BioGRID) [PMID 22939629]; SLC26A2 (BioGRID) [PMID 22939629]; SLC3A2 (BioGRID) [PMID 33961781]; SYNJ2BP (BioGRID) [PMID 22939629]; TGOLN2 (BioGRID) [PMID 35696571]; TMEM160 (BioGRID) [PMID 33961781]; TOP3B (BioGRID) [PMID 35748872].
MGAT4B interacts with TRIM67 (BioGRID) [PMID 36215168]; UQCRFS1 (BioGRID) [PMID 22939629]; VDAC1 (BioGRID) [PMID 22939629]; YIPF3 (IntAct/BioGRID) [PMID 28514442, 33961781].
MGAT4B is in a complex with SLC35A2 (CORUM) [PMID 25944901]; SLC35A3 (CORUM) [PMID 25944901].